Organism: Danio rerio
Source: Gene Ontology annotations
Aspect: biological process
Further genes annotated only to more specific terms: 457
Evidence codes: IBA biological aspect of ancestor; IEA electronic annotation; ISS sequence or structural similarity

Genes annotated directly (1):
- tmem120aa (transmembrane protein 120Aa): involved in, ISS

Genes annotated directly: involved in, IEA (104):
kcnh2a grin2aa gabra5 kcnh2b cftr grin2ab kcnq4 si:ch73-193i2.2 cnga2b tmc2b grid1a glra4a gabrr2a gabrr3b gria4b gabra2a gabrr2b piezo2a grin3bb gabrb2b gabrr1 glrba gabrg1 gjd2b gria3b
cngb1a glra4b kcna2b slc5a6a gria2b kcnq3 chrnb5b kcnq5a gabrb1 tmc5 grin3a si:ch211-264f5.8 cnga1b gabrg2 hcn5 gabrd grik1a grik6 tmc1 grik1b grid2 grik4 si:ch211-251b21.1 kcnh7a kcnq2a
calhm5.1 kcnh7b gabrb2a gabra6a trpv1 gabrb4 gabra2b gabra3 piezo1 htr3a kcna7 grin2bb tpcn1 grik2 kcnq1.1 kcnv2b sfxn5b grin2ba kcnh4b hcnl1 gabrg3 grik3 gabrz glra1 kcnma1b
tmc2a kcnh1a kcnq1.2 trpm3 piezo2b gabrb3 gabra1 hcn1 kcnq5b gabrp grik5 sfxn2 gria2a chrnb1l pycr1a chrna3 grid1b kcnc3a gria3a trpm7 grin3ba sfxn5a kcnh8 kcnq2b gabra6b
scn1lab glra3 trpm1b sfxn4

Genes annotated directly: involved in, IEA; IBA (14):
chrna1 chrna10a chrna10b chrna11 chrna2b chrna4a chrna8 chrna9a chrna9b chrnb2 chrnb4 chrnb5a chrne chrng

GO term: monoatomic ion transmembrane transport
A process in which a monoatomic ion is transported across a membrane. Monatomic ions (also called simple ions) are ions consisting of exactly one atom.
Identifier: GO:0034220
Synonyms: ion membrane transport; transmembrane ion transport
Parent terms: is a monoatomic ion transport; is a transmembrane transport
Child terms with annotated genes: monoatomic cation transmembrane transport (451); monoatomic anion transmembrane transport (95)
